# chemical compound accumulation: decreased (N-carbamoylaspartate(2-))

Organism: Saccharomyces cerevisiae S288C
Source: Saccharomyces Genome Database phenotype annotations

Genes whose perturbation gives this phenotype (1):
- SYM1 (ethanol metabolism protein): null, classical genetics, decrease in the mitochondrial levels of carbamoyl-aspartate PMID:36899826

Parent terms: is a chemical compound accumulation: decreased
